TXNIP
Homo sapiens, Harmonizome dataset Pathway Commons Protein-Protein Interactions

thioredoxin interacting protein.  (NCBI Entrez Gene Database, 10628)

Link: http://www.ncbi.nlm.nih.gov/gene/10628
Set type: interacting protein
Association: protein-protein associations from low-throughput or high-throughput protein-protein interaction data
Measurement: association by data aggregation

Genes (15):
ECD, ELAVL1, FHL1, HDAC1, HNF4A, ITCH, KPNA2, SCEL, SMURF2, TP53, TXN, TXNRD1, UBC, ZBTB16, ZBTB32
